Organism: Drosophila melanogaster
Source: FlyBase gene groups

Members (2):
- Cda4 (Chitin deacetylase-like 4)
- verm (vermiform)

Gene group: Pseudo-chitin deacetylases (PSCDA)
Identifier: FBgg0001805
Parent terms: subgroup of Chitin deacetylase-like family (CDA); subgroup of Pseudoenzymes (PSENZ)
